Transcription factor: PLAGL1 (PLAG1 like zinc finger 1)
Species: Homo sapiens
Database: ChEA3, Enrichr query co-occurrence library
Content: the 300 genes that most often appear with the factor in gene lists submitted for enrichment analysis

Co-occurring genes (299):
PXDN, EGR1, DDR2, BHLHE40, DLEC1, MEST, FOS, NCOA3, HOOK2, FN1, IGFBP3, THBS1, COL1A1, CCN2, IGFBP5, VIM, AURKB, CDKN1A, JUN, SGK1, EMP1, CD44, KLF4, COL3A1, VCAN,
CXCL10, FSTL1, ATF3, FBN1, PRNP, GRB10, COL5A1, PLPP3, DCN, SERPINE2, DUSP12, GJA1, NFIB, TXNIP, DUSP6, LRIG1, ANXA1, CCND2, TIMP3, TGFBR3, NDRG1, RGS2, CYP1B1, SERPINB8, SPARC,
VEGFA, TNC, PTP4A3, IGFBP4, PCDHB16, SLIT2, AKAP12, ACTA2, TINAGL1, MEIS2, ADAMTS1, SFRP1, COL5A2, CNTN1, CCN1, DDIT4, CITED2, ALCAM, GSN, EGR2, TNS1, EPAS1, COL4A1, TCF7L2, SULF2,
ID2, PTGS2, PXMP2, TGFBI, IER3, COL1A2, ID3, POSTN, NR4A2, TIMP2, MEF2C, CAV1, GADD45B, LPAR1, DPYSL2, KCTD12, NRP1, CDKN1C, COL4A2, PHLDA1, LOX, KIT, CXXC1, EBF1, ZEB2,
ADM, CTDSP2, FGFR1, KLF6, CLU, CDH11, MYCBP2, CCND1, SERPINE1, MME, NIBAN1, FOSL2, BTG2, IGF2, DPYSL3, ITM2C, SEMA3C, TENT5A, CFH, CXCL12, NR2F2, PLOD2, IGF1, EFEMP1, ENPP2,
EFNB2, MMP2, MRTFA, PMEPA1, SOX9, LGALS3, FBN2, NR4A1, AHNAK, LOXL2, DUSP4, TAGLN, NID1, MAFB, KITLG, SMIM29, NFIA, PEG10, RHOB, ERRFI1, BCL6, ABCA1, PHACTR2, DAB2, ID4,
PLK2, HOOK1, IFITM3, EDNRB, COL6A3, ETS2, COL12A1, ZFP36L1, MYLK, PSAT1, ANXA2, SOCS2, SERPING1, MT2A, CCDC80, LIMCH1, NEDD9, LUM, ROBO1, PLPPR3, FOSB, LPL, RORA, PDE4B, ITM2A,
HHAT, FHL2, PRKCSH, PDGFRA, TGM2, PLAT, AHR, IGFBP7, ZBTB20, DNPEP, NELL2, BASP1, MGLL, ETS1, NPRL3, VCAM1, FAT4, COL6A1, NREP, FZD9, LGALS1, LIFR, ARID5B, SOX4, MYC,
PEG3, PTN, COL6A2, MYL9, FYN, BTG1, JUNB, ID1, TGFB2, IRS1, PTX3, ZFP36, LTBP1, MKI67, H19, CPE, EGFR, THBD, PALLD, SLC2A1, FGFR2, TIMP1, FST, GPX3, PIK3R1,
CELSR1, CDH2, PDPK1, HTRA1, MAF, PDGFC, GBP2, ZEB1, RGS16, NR4A3, FLRT2, NFIL3, MRC2, IGFBP2, SORBS2, MEIS1, GAS1, PHLDB2, MGP, NAV2, TPM1, CADM1, MATN2, SOCS3, HIVEP2,
SFRP2, TGFBR2, WNT5A, CKB, GEM, BCAT1, BGN, GASK1B, ZFHX3, MAFF, TFPI, HECA, IRS2, ANXA3, LHFPL6, PRSS23, SERPINH1, SLIT1, LAMB1, CA2, RUNX1T1, CALD1, MARCKS, TNS3, ANTXR1,
HBEGF, COLEC11, VLDLR, CEBPD, CTSC, RND3, DUSP5, MLF2, LTBP3, CCL2, F2R, PROS1, EPHA4, GADD45G, VSIG2, FBLN5, NFKBIZ, CDC42EP3, ARL4C, FZD1, SULF1, FLNB, NFIX, CRYAB
